Organism: Mus musculus
Source: TFLink, small-scale evidence

Targets (2):
- Ggta1 (glycoprotein galactosyltransferase alpha 1, 3): inferred by curator [TRED]; PMID 17202159
- Gal (galanin and GMAP prepropeptide): inferred by curator [TRED]; PMID 17202159

Transcription factor: Hoxa7 (homeobox A7)
